# negative regulation of fibroblast migration

Organism: Xenopus tropicalis
Source: Gene Ontology annotations
Aspect: biological process
Evidence codes: IBA biological aspect of ancestor

Any process that decreases the rate, frequency or extent of fibroblast cell migration. Fibroblast cell migration is accomplished by extension and retraction of a pseudopodium.

Genes annotated directly (1):
- macir (macrophage immunometabolism regulator): involved in, IBA

Identifier: GO:0010764
Synonyms: negative regulation of fibroblast cell migration
Parent terms: is a regulation of fibroblast migration; is a negative regulation of cell migration
Regulates: negatively regulates fibroblast migration
